# dol-P-Man:GlcN-acyl-PI alpha-1,4-mannosyltransferase activity

Organism: Caenorhabditis elegans
Source: Gene Ontology annotations
Aspect: molecular function
Evidence codes: IEA electronic annotation

Catalysis of the reaction: a 2-acyl-6-alpha-D-glucosaminyl-1-(1-radyl,2-acyl-sn-glycero-3-phospho)-1D-myo-inositol + a di-trans,poly-cis-dolichyl beta-D-mannosyl phosphate = a 2-acyl-6-(alpha-D-mannosyl-(1->4)-alpha-D-glucosaminyl)-1-(1-radyl,2-acyl-sn-glycero-3-phospho)-1D-myo-inositol + a di-trans,poly-cis-dolichyl phosphate + H+.

Genes annotated directly (1):
- pigm-1 (GPI alpha-1,4-mannosyltransferase I, catalytic subunit): enables, IEA

Identifier: GO:0180041
Synonyms: glycosylphosphatidylinositol-mannosyltransferase I activity; GPI-MT-I activity
Parent terms: is a GPI mannosyltransferase activity; is a alpha-1,4-mannosyltransferase activity
